# RT-112

Organism: Homo sapiens
Source: Harmonizome dataset Sanger Dependency Map Cancer Cell Line Proteomics
Set type: cell line
Association: gene-cell line associations by differential expression of genes across cell lines
Measurement: protein expression by mass spectrometry

cell line derived from Bladder Carcinoma Tumour (Cell Model Passports, SIDM00402)

Higher abundance (98):
- ACAA1 (acetyl-CoA acyltransferase 1)
- ACSF2 (acyl-CoA synthetase family member 2)
- ACTBL2 (actin beta like 2)
- AHCYL1 (adenosylhomocysteinase like 1)
- ALAS1 (5'-aminolevulinate synthase 1)
- ALDH1A3 (aldehyde dehydrogenase 1 family member A3)
- ANKH (ANKH inorganic pyrophosphate transport regulator)
- ANXA8 (annexin A8)
- AP1G2 (adaptor related protein complex 1 subunit gamma 2)
- ARF6 (ARF GTPase 6)
- ARPC1A (actin related protein 2/3 complex subunit 1A)
- ATP1B3 (ATPase Na+/K+ transporting subunit beta 3)
- BCAT2 (branched chain amino acid transaminase 2)
- BPGM (bisphosphoglycerate mutase)
- CAMK2G (calcium/calmodulin dependent protein kinase II gamma)
- CAPN1 (calpain 1)
- CAPNS2 (calpain small subunit 2)
- CAVIN2 (caveolae associated protein 2)
- CDC50A (cell division cycle 50 P4-ATPase accessory subunit A)
- CDK5RAP3 (CDK5 regulatory subunit associated protein 3)
- CHCHD2 (coiled-coil-helix-coiled-coil-helix domain containing 2)
- CHMP2B (charged multivesicular body protein 2B)
- CHMP3 (charged multivesicular body protein 3)
- CORO2A (coronin 2A)
- CTNNA2 (catenin alpha 2)
- DDRGK1 (DDRGK domain containing 1)
- DHRS7B (dehydrogenase/reductase 7B)
- DUSP9 (dual specificity phosphatase 9)
- EPPK1 (epiplakin 1)
- EVPL (envoplakin)
- FAM174B (family with sequence similarity 174 member B)
- FAM20B (FAM20B glycosaminoglycan xylosylkinase)
- FMR1 (fragile X messenger ribonucleoprotein 1)
- GALNT1 (polypeptide N-acetylgalactosaminyltransferase 1)
- GID8 (GID complex subunit 8 homolog)
- GINS1 (GINS complex subunit 1)
- GLTP (glycolipid transfer protein)
- HACL2 (2-hydroxyacyl-CoA lyase 2)
- HMGN1 (high mobility group nucleosome binding domain 1)
- IGF1R (insulin like growth factor 1 receptor)
- IRS4 (insulin receptor substrate 4)
- IVL (involucrin)
- KRT13 (keratin 13)
- KRT4 (keratin 4)
- LIMCH1 (LIM and calponin homology domains 1)
- LLGL1 (LLGL scribble cell polarity complex component 1)
- LRPAP1 (LDL receptor related protein associated protein 1)
- LRRC1 (leucine rich repeat containing 1)
- LUM (lumican)
- MCCC1 (methylcrotonyl-CoA carboxylase subunit 1)
- MPRIP (myosin phosphatase Rho interacting protein)
- MRPL48 (mitochondrial ribosomal protein L48)
- MRPL54 (mitochondrial ribosomal protein L54)
- MRPS33 (mitochondrial ribosomal protein S33)
- MRPS34 (mitochondrial ribosomal protein S34)
- MTR (5-methyltetrahydrofolate-homocysteine methyltransferase)
- NELFB (negative elongation factor complex member B)
- NUDT21 (nudix hydrolase 21)
- OCIAD1 (OCIA domain containing 1)
- PARVB (parvin beta)
- PDK3 (pyruvate dehydrogenase kinase 3)
- PDXK (pyridoxal kinase)
- PHF14 (PHD finger protein 14)
- PIGO (phosphatidylinositol glycan anchor biosynthesis class O)
- PIGS (phosphatidylinositol glycan anchor biosynthesis class S)
- PKMYT1 (protein kinase, membrane associated tyrosine/threonine 1)
- PLXNA1 (plexin A1)
- PPIG (peptidylprolyl isomerase G)
- PRADC1 (protease associated domain containing 1)
- PROM2 (prominin 2)
- PTGES (prostaglandin E synthase)
- RAB11B (RAB11B, member RAS oncogene family)
- RAI1 (retinoic acid induced 1)
- RALYL (RALY RNA binding protein like)
- RBM25 (RNA binding motif protein 25)
- SCAF8 (SR-related CTD associated factor 8)
- SCG2 (secretogranin II)
- SEC61B (SEC61 translocon subunit beta)
- SGPL1 (sphingosine-1-phosphate lyase 1)
- SHMT1 (serine hydroxymethyltransferase 1)
- SLIT1 (slit guidance ligand 1)
- SMU1 (SMU1 DNA replication regulator and spliceosomal factor)
- SNRPE (small nuclear ribonucleoprotein polypeptide E)
- STAG1 (STAG1 cohesin complex component)
- SYPL1 (synaptophysin like 1)
- TBC1D4 (TBC1 domain family member 4)
- THEM6 (thioesterase superfamily member 6)
- TMEM11 (transmembrane protein 11)
- TMPRSS4 (transmembrane serine protease 4)
- TOM1L2 (target of myb1 like 2 membrane trafficking protein)
- TRAPPC6B (trafficking protein particle complex subunit 6B)
- TRIM16 (tripartite motif containing 16)
- TSC2 (TSC complex subunit 2)
- TSR1 (TSR1 ribosome maturation factor)
- UFL1 (UFM1 specific ligase 1)
- WFS1 (wolframin ER transmembrane glycoprotein)
- XAB2 (XPA binding protein 2)
- YIPF5 (Yip1 domain family member 5)

Lower abundance (97):
- MAN2C1 (mannosidase alpha class 2C member 1)
- COX6C (cytochrome c oxidase subunit 6C)
- TSLIG1 (tRNA splicing ligase complex subunit 1)
- NOTCH2 (notch receptor 2)
- ATP2A3 (ATPase sarcoplasmic/endoplasmic reticulum Ca2+ transporting 3)
- IPO7 (importin 7)
- PLRG1 (pleiotropic regulator 1)
- PCYT1B (phosphate cytidylyltransferase 1B, choline)
- DDAH2 (DDAH family member 2, ADMA-independent)
- HDAC7 (histone deacetylase 7)
- MINK1 (misshapen like kinase 1)
- PALS2 (protein associated with LIN7 2, MAGUK p55 family member)
- UBL5 (ubiquitin like 5)
- UBE3A (ubiquitin protein ligase E3A)
- MYO7A (myosin VIIA)
- POLR2L (RNA polymerase II, I and III subunit L)
- PSAT1 (phosphoserine aminotransferase 1)
- MAGT1 (magnesium transporter 1)
- ZRANB2 (zinc finger RANBP2-type containing 2)
- FXR2 (FMR1 autosomal homolog 2)
- ATP6V0A2 (ATPase H+ transporting V0 subunit a2)
- ABCB6 (ATP binding cassette subfamily B member 6 (LAN blood group))
- MNAT1 (MNAT1 component of CDK activating kinase)
- TIMM9 (translocase of inner mitochondrial membrane 9)
- ANK2 (ankyrin 2)
- RBMX (RNA binding motif protein X-linked)
- ABCC6 (ATP binding cassette subfamily C member 6)
- HELZ (helicase with zinc finger)
- HMG20B (high mobility group 20B)
- DDX19A (DEAD-box helicase 19A)
- PPP6R1 (protein phosphatase 6 regulatory subunit 1)
- ME2 (malic enzyme 2)
- RLIG1 (RNA 5'-phosphate and 3'-OH ligase 1)
- ARFIP2 (ARF interacting protein 2)
- IWS1 (interacts with SUPT6H, CTD assembly factor 1)
- TYMS (thymidylate synthetase)
- ZNF593 (zinc finger protein 593)
- ZNF292 (zinc finger protein 292)
- HAUS7 (HAUS augmin like complex subunit 7)
- RNF185 (ring finger protein 185)
- MSN (moesin)
- DCK (deoxycytidine kinase)
- RRP8 (ribosomal RNA processing 8)
- TP53BP2 (tumor protein p53 binding protein 2)
- RPS15 (ribosomal protein S15)
- ENO2 (enolase 2)
- TCEAL3 (transcription elongation factor A like 3)
- GHDC (GH3 domain containing)
- HYPK (huntingtin interacting protein K)
- GALNS (galactosamine (N-acetyl)-6-sulfatase)
- APOL4 (apolipoprotein L4)
- KTI12 (KTI12 chromatin associated homolog)
- NUCKS1 (nuclear casein kinase and cyclin dependent kinase substrate 1)
- HNRNPA1 (heterogeneous nuclear ribonucleoprotein A1)
- DCBLD2 (discoidin, CUB and LCCL domain containing 2)
- LSM6 (LSM6 homolog, U6 small nuclear RNA and mRNA degradation associated)
- PSPH (phosphoserine phosphatase)
- CKAP2 (cytoskeleton associated protein 2)
- LOC442389
- BDH2 (3-hydroxybutyrate dehydrogenase 2)
- NDUFB11 (NADH:ubiquinone oxidoreductase subunit B11)
- CPQ (carboxypeptidase Q)
- SNRPA (small nuclear ribonucleoprotein polypeptide A)
- COX11 (cytochrome c oxidase copper chaperone COX11)
- COL5A2 (collagen type V alpha 2 chain)
- SERPINB2 (serpin family B member 2)
- RPL34 (ribosomal protein L34)
- CDS2 (CDP-diacylglycerol synthase 2)
- ZNF787 (zinc finger protein 787)
- PRPS2 (phosphoribosyl pyrophosphate synthetase 2)
- PTMA (prothymosin alpha)
- MOCS1 (molybdenum cofactor synthesis 1)
- BTF3L4 (basic transcription factor 3 like 4)
- TCF25 (TCF25 ribosome quality control complex subunit)
- POLR2I (RNA polymerase II subunit I)
- RPL10 (ribosomal protein L10)
- MSRB2 (methionine sulfoxide reductase B2)
- POP7 (POP7 ribonuclease P/MRP subunit)
- MAP2K1 (mitogen-activated protein kinase kinase 1)
- FILIP1L (filamin A interacting protein 1 like)
- TMEM41B (transmembrane protein 41B)
- POLR1D (RNA polymerase I and III subunit D)
- MIR3179-1 (microRNA 3179-1)
- HPDL (4-hydroxyphenylpyruvate dioxygenase like)
- NEO1 (neogenin 1)
- TECPR2 (tectonin beta-propeller repeat containing 2)
- GNG5 (G protein subunit gamma 5)
- MORC3 (MORC family CW-type zinc finger 3)
- BRI3BP (BRI3 binding protein)
- CHD2 (chromodomain helicase DNA binding protein 2)
- AP2S1 (adaptor related protein complex 2 subunit sigma 1)
- RBM19 (RNA binding motif protein 19)
- RPL19 (ribosomal protein L19)
- FSAF1 (40S small subunit processome assembly factor 1)
- PDE4DIP (phosphodiesterase 4D interacting protein)
- TMEM230 (transmembrane protein 230)
- RUFY3 (RUN and FYVE domain containing 3)

Link: https://cellmodelpassports.sanger.ac.uk/passports/SIDM00402
